UBTF (Homo sapiens): relations recorded in curated interaction databases

UBTF interacts with ACE2 (BioGRID) [PMID 36057605]; ACTN4 (BioGRID) [PMID 20197409]; AHSA1 (BioGRID) [PMID 26693507]; AP3M1 (BioGRID) [PMID 26344197]; APEX1 (BioGRID) [PMID 34079125]; AR (BioGRID) [PMID 35785414]; ATG16L1 (BioGRID) [PMID 30196744]; AURKA (BioGRID) [PMID 28218735]; BIRC3 (BioGRID) [PMID 30948266]; BRCA1 (BioGRID) [PMID 27589844]; BRD2 (BioGRID) [PMID 30554943]; BRD3 (BioGRID) [PMID 30554943]; BRD4 (BioGRID) [PMID 30554943, 31239290, 32416067]; BRD7 (BioGRID) [PMID 30940648]; BTF3 (BioGRID) [PMID 33644029]; BTRC (BioGRID) [PMID 36199071]; C3orf49 (BioGRID) [PMID 33961781]; CAMKV (IntAct/BioGRID) [PMID 28514442, 33961781]; CBX1 (IntAct/BioGRID) [PMID 26496610]; CBX3 (BioGRID) [PMID 34079125]; CCNA2 (HPRD) [PMID 11698641]; CCND1 (BioGRID) [PMID 10202152]; CCNE1 (BioGRID) [PMID 10202152]; CDC14B (IntAct/BioGRID) [PMID 27880917]; CDC5L (BioGRID) [PMID 29395067].
UBTF interacts with CDK2 (BioGRID/HPRD) [PMID 10202152, 11698641]; CDK4 (BioGRID) [PMID 10202152]; CEBPA (IntAct) [PMID 20075868]; CENPA (BioGRID) [PMID 34079125]; CENPC (BioGRID/HPRD) [PMID 8702533]; CFTR (IntAct/BioGRID) [PMID 26618866]; CGAS (BioGRID) [PMID 30471916]; CHD3 (BioGRID) [PMID 28977666]; CHD4 (BioGRID) [PMID 21555454, 28977666, 32744500]; CHGB (IntAct/HPRD) [PMID 16169070]; CHMP4B (BioGRID) [PMID 31586073]; CHMP4C (BioGRID) [PMID 31586073]; CIT (BioGRID) [PMID 31586073]; CNOT1 (IntAct/BioGRID) [PMID 26496610]; COIL (BioGRID) [PMID 34079125]; COX8A (BioGRID) [PMID 34079125]; CPNE7 (IntAct/BioGRID) [PMID 28514442, 33961781]; CREBBP (HPRD) [PMID 11106745]; CSNK2A1 (BioGRID/HPRD) [PMID 7651819]; CTDSP2 (IntAct/BioGRID) [PMID 26186194, 28514442, 33961781]; CUL7 (BioGRID) [PMID 24711643]; DAXX (IntAct/BioGRID) [PMID 26496610]; DCPS (BioGRID) [PMID 29478914]; DDA1 (BioGRID) [PMID 37689310]; DDRGK1 (BioGRID) [PMID 32807901].
UBTF interacts with DDX23 (BioGRID) [PMID 34079125]; DHX40 (BioGRID) [PMID 34079125]; DNAJB6 (BioGRID) [PMID 33957083]; DNAJC17 (BioGRID) [PMID 33957083]; DNAJC8 (BioGRID) [PMID 33957083]; DNAJC9 (BioGRID) [PMID 33957083]; DOT1L (BioGRID) [PMID 35850772]; EDA (IntAct/BioGRID) [PMID 26186194, 28514442, 33961781]; EP300 (BioGRID) [PMID 12499368]; ERBB3 (BioGRID) [PMID 35255831]; ESR1 (IntAct/BioGRID) [PMID 21182205]; EVC (IntAct/BioGRID) [PMID 30021884]; EWSR1 (BioGRID) [PMID 24999758]; EZH2 (BioGRID) [PMID 27634302]; FBL (BioGRID) [PMID 34079125]; FBXW7 (BioGRID) [PMID 33658012]; FGFBP1 (BioGRID) [PMID 33961781]; FOXA1 (BioGRID) [PMID 27926873]; GOLGA7 (BioGRID) [PMID 33961781]; GRK5 (BioGRID) [PMID 22952844]; GSK3A (IntAct/BioGRID) [PMID 30824926]; H1-4 (IntAct/BioGRID) [PMID 28514442, 33961781]; H2BC10 (BioGRID) [PMID 33961781, 34079125]; H2BC4 (BioGRID) [PMID 33961781, 34079125]; H2BC6 (BioGRID) [PMID 33961781, 34079125].
UBTF interacts with H2BC7 (BioGRID) [PMID 33961781, 34079125]; H2BC8 (BioGRID) [PMID 33961781, 34079125]; H3-3A (BioGRID) [PMID 36089195]; H3-3B (BioGRID) [PMID 36089195]; H3C1 (BioGRID) [PMID 34079125, 36089195]; H3C10 (BioGRID) [PMID 34079125, 36089195]; H3C11 (BioGRID) [PMID 34079125, 36089195]; H3C12 (BioGRID) [PMID 34079125, 36089195]; H3C13 (BioGRID) [PMID 29104064]; H3C14 (BioGRID) [PMID 29104064]; H3C15 (BioGRID) [PMID 29104064]; H3C2 (BioGRID) [PMID 34079125, 36089195]; H3C3 (BioGRID) [PMID 34079125, 36089195]; H3C4 (BioGRID) [PMID 34079125, 36089195]; H3C6 (BioGRID) [PMID 34079125, 36089195]; H3C7 (BioGRID) [PMID 34079125, 36089195]; H3C8 (BioGRID) [PMID 34079125, 36089195]; H4C1 (BioGRID) [PMID 30804502]; H4C11 (BioGRID) [PMID 30804502]; H4C12 (BioGRID) [PMID 30804502]; H4C13 (BioGRID) [PMID 30804502]; H4C14 (BioGRID) [PMID 30804502]; H4C15 (BioGRID) [PMID 30804502]; H4C16 (BioGRID) [PMID 30804502]; H4C2 (BioGRID) [PMID 30804502].
UBTF interacts with H4C3 (BioGRID) [PMID 30804502]; H4C4 (BioGRID) [PMID 30804502]; H4C5 (BioGRID) [PMID 30804502]; H4C6 (BioGRID) [PMID 30804502]; H4C8 (BioGRID) [PMID 30804502]; H4C9 (BioGRID) [PMID 30804502]; HDAC1 (BioGRID) [PMID 22393235]; HEMGN (IntAct) [PMID 22712502]; HNRNPU (IntAct/BioGRID) [PMID 26496610]; IFI16 (BioGRID) [PMID 25693804]; IRS1 (BioGRID/HPRD) [PMID 12554758, 17332342]; IRS2 (BioGRID/HPRD) [PMID 12554758]; ISG15 (BioGRID) [PMID 33024031]; JPH3 (BioGRID) [PMID 33961781]; KAT2B (BioGRID) [PMID 23667505]; KAT5 (BioGRID) [PMID 15016909, 21668587]; KCNA3 (BioGRID) [PMID 25829491]; KIF14 (BioGRID) [PMID 31586073]; KIF23 (BioGRID) [PMID 31586073]; KLF16 (IntAct/BioGRID) [PMID 35140242]; KLF8 (IntAct/BioGRID) [PMID 35140242]; KLHL20 (BioGRID) [PMID 33961781]; KNOP1 (IntAct/BioGRID) [PMID 28514442]; LARP7 (BioGRID) [PMID 29845934]; LEF1 (BioGRID/HPRD) [PMID 12748295].
UBTF interacts with LMNA (BioGRID) [PMID 25948554]; LPAR6 (HPRD) [PMID 11250903]; LYAR (BioGRID) [PMID 33961781]; MAB21L2 (BioGRID) [PMID 33961781]; MAD1L1 (HPRD) [PMID 15282543]; MAGEB2 (BioGRID) [PMID 33741433]; MAPK1 (BioGRID/HPRD) [PMID 11741541]; MAPK3 (BioGRID/HPRD) [PMID 11741541]; MCRS1 (BioGRID) [PMID 16186106]; MDK (IntAct/BioGRID) [PMID 28514442, 33961781]; MDM2 (BioGRID) [PMID 24124579, 24583282]; MED19 (IntAct) [PMID 15175163]; MEN1 (BioGRID) [PMID 35850772]; METTL14 (BioGRID) [PMID 36597993]; MPHOSPH8 (IntAct/BioGRID) [PMID 26496610]; MYBBP1A (IntAct/BioGRID) [PMID 21297583, 22147730, 22586326]; MYC (BIND/IntAct/BioGRID) [PMID 12808131, 20195357, 21150319, 29467282, 30415952, 36424410]; MYCN (BioGRID) [PMID 35013218]; MYSM1 (BioGRID) [PMID 32466590]; NAA40 (BioGRID) [PMID 33916271]; NFKBIL1 (BioGRID) [PMID 33961781]; NFX1 (BioGRID) [PMID 31059266]; NIFK (BioGRID) [PMID 34079125]; NKAPD1 (IntAct/BioGRID) [PMID 28514442, 33961781]; NOG (BioGRID) [PMID 33961781].
UBTF interacts with NOP53 (BioGRID) [PMID 27729611]; NOP56 (IntAct/BioGRID) [PMID 26496610, 34079125]; NPM1 (IntAct) [PMID 21297583]; NTRK1 (BioGRID) [PMID 25921289]; NUDCD1 (IntAct) [PMID 29021621]; NUP43 (BioGRID) [PMID 37689310]; NUPR1 (BioGRID) [PMID 32780723]; OBSL1 (BioGRID) [PMID 24711643]; PAK4 (IntAct) [PMID 29100370]; PARP1 (BioGRID) [PMID 34079125]; PES1 (IntAct/BioGRID) [PMID 28514442, 33961781]; PIK3CA (BioGRID) [PMID 17332342]; PIP4K2A (IntAct/BioGRID) [PMID 28514442, 33961781]; PIP4K2C (BioGRID) [PMID 33961781]; PLCD3 (BioGRID) [PMID 33961781]; PNMA8A (BioGRID) [PMID 33961781]; POLR1A (BioGRID) [PMID 22147730, 22586326, 28400511]; POLR1E (BioGRID/HPRD) [PMID 11698641, 15226435, 34079125]; POLR1G (BioGRID/HPRD) [PMID 9426281, 34079125]; PTGER3 (IntAct/BioGRID) [PMID 26186194, 28514442, 33961781]; PYHIN1 (BioGRID) [PMID 28077445]; RAC3 (BioGRID) [PMID 35271311]; RAP1GDS1 (IntAct/BioGRID) [PMID 28514442, 33961781]; RB1 (IntAct/DIP/BioGRID/HPRD) [PMID 7877691, 11042686]; RBL2 (HPRD) [PMID 11042686].
UBTF interacts with RCHY1 (BioGRID) [PMID 34091597]; RNF113A (BioGRID) [PMID 35819319]; RNF151 (BioGRID) [PMID 33961781]; RNF2 (BioGRID) [PMID 24457600]; RPL10 (IntAct/BioGRID) [PMID 26496610]; RPL22 (BioGRID) [PMID 33961781]; RPL31 (BioGRID) [PMID 34079125]; RPS24 (BioGRID) [PMID 34079125]; RPS6 (BioGRID) [PMID 34079125]; RRN3 (BioGRID/HPRD) [PMID 11250903, 17318177]; RSBN1 (IntAct/BioGRID) [PMID 28514442, 33961781]; RTF1 (BioGRID) [PMID 26344197]; RUNX2 (IntAct/DIP/BioGRID/HPRD) [PMID 17251981, 20160071, 22393235]; SAA1 (BioGRID) [PMID 33961781]; SENP3 (BioGRID) [PMID 26511642]; SERPINH1 (HPRD) [PMID 11106745]; SET (IntAct) [PMID 17318177]; SHPRH (BioGRID) [PMID 28400511]; SIRT6 (BioGRID) [PMID 34244565]; SIRT7 (BioGRID) [PMID 19174463, 22147730, 22586326, 24207024, 26867678]; SLF1 (IntAct/BioGRID) [PMID 30021884]; SLX4 (BioGRID) [PMID 37071664]; SMARCA5 (BioGRID) [PMID 22147730]; SMURF1 (BIND/HPRD) [PMID 15761153]; SNRNP40 (BioGRID) [PMID 37689310].
UBTF interacts with SOX2 (BioGRID) [PMID 34732716]; SRPK2 (IntAct/BioGRID) [PMID 32707033]; STAU1 (BioGRID) [PMID 30948266]; SULF2 (BioGRID) [PMID 33961781]; SUMO1 (BioGRID) [PMID 33961781]; SUZ12 (BioGRID) [PMID 27634302]; TAF1 (BIND/BioGRID/HPRD) [PMID 12498690, 12808131]; TAF1A (BioGRID) [PMID 10913176]; TAF1B (BioGRID/HPRD) [PMID 10913176, 17318177]; TAF1C (BioGRID/HPRD) [PMID 10913176, 11250903, 11698641, 17318177]; TAF1D (BioGRID/HPRD) [PMID 17318177]; TBP (BioGRID/HPRD) [PMID 8552083, 17318177]; TCF7L2 (IntAct/BioGRID) [PMID 30833792]; TCOF1 (HPRD) [PMID 15249688]; TERF2IP (BioGRID) [PMID 34079125]; TLE1 (IntAct/DIP/BioGRID) [PMID 20160071]; TMPO (IntAct/BioGRID) [PMID 26496610]; TOLLIP (BioGRID) [PMID 33961781]; TRIM25 (BioGRID) [PMID 29117863]; TRIM31 (BioGRID) [PMID 34650049]; TRIM67 (BioGRID) [PMID 36215168]; UBE2O (BioGRID) [PMID 36273042]; UBE3A (BioGRID) [PMID 29511261]; UFL1 (BioGRID) [PMID 32807901]; USP7 (BioGRID) [PMID 36243803].
UBTF interacts with UTP23 (BioGRID) [PMID 33961781]; UTP4 (BioGRID) [PMID 34079125]; VIM (IntAct/BioGRID) [PMID 26496610]; VIRMA (BioGRID) [PMID 29507755]; VTI1B (IntAct/BioGRID) [PMID 26186194, 28514442, 33961781]; WDR70 (BioGRID) [PMID 22939629]; WIF1 (BioGRID) [PMID 33961781]; WWP2 (BioGRID) [PMID 31048545]; YEATS4 (BioGRID) [PMID 22939629]; ZBTB2 (BioGRID) [PMID 33301849]; ZMYM2 (IntAct/BioGRID/HPRD) [PMID 15975576]; ZNF330 (BioGRID) [PMID 34079125]; ZNF460 (BioGRID) [PMID 33961781]; ZNF543 (BioGRID) [PMID 33961781]; ZRANB1 (BioGRID) [PMID 35944360].